# Episodic Cluster Headache

Organism: Homo sapiens
Source: DisGeNET, all sources
Class: Disease or Syndrome

Score below 0.1, mostly text-mined (7):
CALCA, CCL4, CCL4L2, TRAF3IP2, CCL4L1, IL2, S100A12

UMLS: C0393739
